Aspergillus pseudoglaucus: curated Gene Ontology annotations
Source: UniProt-GOA
Evidence codes: ISS sequence or structural similarity

extracellular region (cellular component, GO:0005576)
- pepA (Aspergillopepsin-1): located in, ISS
